# acute necrotizing pancreatitis

Organism: Drosophila melanogaster
Source: Alliance of Genome Resources disease annotations
Evidence codes: IEA electronic annotation

An acute pancreatitis that is characterized by one or more areas of necrosis in the pancreas with varying degree of involvement of the surrounding tissues or organ systems.

Associated genes (26):
- Cyp9f2 (Cytochrome P450 9f2): implicated via orthology, IEA based on Tbxas1 (Rno)
- Cyp9b2 (Cytochrome P450 9b2): implicated via orthology, IEA based on Tbxas1 (Rno)
- Spn28Dc (Serpin 28Dc): marker via orthology, IEA based on Serpine1 (Rno); IEA based on SERPINE1 (Hsa)
- Tollo (tollo): marker via orthology, IEA based on Tlr4 (Rno)
- Dif (Dorsal-related immunity factor): marker via orthology, IEA based on Rela (Rno)
- CG9095 (uncharacterized protein): marker via orthology, IEA based on Cd46 (Rno)
- Atg6 (Autophagy-related 6): marker via orthology, IEA based on Becn1 (Rno)
- cact (cactus): marker via orthology, IEA based on Nfkbia (Rno)
- dl (dorsal): marker via orthology, IEA based on Rela (Rno)
- Dcp-1 (Death caspase-1): marker via orthology, IEA based on Casp3 (Rno)
- Tl (Toll): marker via orthology, IEA based on Tlr2 (Rno), Tlr4 (Rno)
- Spn27A (Serpin 27A): implicated via orthology, IEA based on Serpinf2 (Rno)
- Cyp9f3 (Cytochrome P450 9f3): implicated via orthology, IEA based on Tbxas1 (Rno)
- CtsB (Cathepsin B): marker via orthology, IEA based on Ctsb (Rno)
- arg (arginase): implicated via orthology, IEA based on Arg1 (Rno)
- TkR99D (Tachykinin-like receptor at 99D): marker via orthology, IEA based on Tacr1 (Rno)
- Decay (Death executioner caspase related to Apopain/Yama): marker via orthology, IEA based on Casp3 (Rno)
- Drice (Death related ICE-like caspase): marker via orthology, IEA based on Casp3 (Rno)
- Cyp9b1 (Cytochrome P450 9b1): implicated via orthology, IEA based on Tbxas1 (Rno)
- Det (Deterin): marker via orthology, IEA based on Birc5 (Rno)
- Cyp9h1 (Cytochrome P450 9h1): implicated via orthology, IEA based on Tbxas1 (Rno)
- Nos (Nitric oxide synthase): implicated via orthology, IEA based on Nos1 (Rno) | marker via orthology, IEA based on Nos2 (Rno)
- Cyp9c1 (Cytochrome P450 9c1): implicated via orthology, IEA based on Tbxas1 (Rno)
- Toll-9 (Toll-9): marker via orthology, IEA based on Tlr2 (Rno)
- Tehao (tehao): marker via orthology, IEA based on Tlr2 (Rno), Tlr4 (Rno)
- fw (furrowed): implicated via orthology, IEA based on Selp (Rno)

Identifier: DOID:0080998
Synonyms: necrotizing pancreatitis
Parent terms: is a acute pancreatitis
